microRNA set: RP11-10J21.4
Species: Homo sapiens
Database: miEAA, NPInter precursor

microRNAs (4):
- hsa-mir-107
- hsa-mir-24-1
- hsa-mir-30c-1
- hsa-mir-6838
